# PSN1

Organism: Homo sapiens
Source: Harmonizome dataset CCLE Cell Line Gene Expression Profiles
Set type: cell line
Association: gene-cell line associations by differential expression of gene across cell lines
Measurement: gene expression by microarray

Human pancreatic adenocarcinoma cell line. (BRENDA Tissue and Enzyme Source Ontology, BTO_0005179)

High expression (263):
NOX5, MUC5AC, DDX10, CACNG6, HPCAL1, PPRC1, SLC17A9, CALHM3, LRP5, LMNTD1, LPCAT4, DPP9, SPRED2, SLC20A1, CAPRIN2, PRSS3P2, ESF1, SFR1, RRP9, SFXN3, GNE, CACUL1, EGR4, HYAL4, ELK1,
GBP2, OGFR, IFRD2, GPR153, TFF2, KDR, CNNM1, HTRA3, ADISSP, INTS13, SYN1, NOLC1, HPS6, LPIN2, ABCA6, SIN3B, GLDN, MAP2K7, PAQR5, NUMB, PRSS21, RRP12, ANXA10, STAU1, NTSR1,
TBX15, PTGIS, VSIG1, WSCD1, XAB2, EIF3M, SMIM26, MMP1, FOXL1, LOC152225, S100A5, FCGBP, CSNK2A1, CREB3L3, UBALD1, STK32C, SIX2, PRICKLE3, ST6GALNAC4, PRELID3B, CYP11A1, FLNB, CEBPB, IL33R, FFAR4,
B3GNT7, MYEOV, MAGI1, PSAPL1, DNAJC5, UCKL1, LRRC27, WLS, CSE1L, TNS4, NHERF2, SLC23A2, BBLN, SLCO4A1, NHS, MOGS, DHRS9, NOX3, TGFBR2, SLC25A22, MROH2A, DUSP5, SNRPB, CAPN15, CYP1B1-AS1,
PSMF1, LINC02873, GRPEL1, RNF123, RTN4, GSPT2, HMGA1, CAP1, PPP1R14A, RGS17, CALB2, HP, HPDL, OAF, XRN2, PLLP, PNPLA6, INF2, FRMD3, ACOXL, MRPS2, SLC4A7, RPH3AL, NR1H3, SLC9A7,
ITPR3, H19, IL37, GCOM1, PSME4, SLC1A7, MCL1, SLC27A4, LFNG, IL18R1, TMEM156, SLC6A9, CCDC181, GNL3, STK38L, GPR65, CIDEC, CENPB, PRSS1, HTR7, PCED1B, CDCP1, CYP2S1, SIX3, PAEP,
PODXL, DNAH2, RASSF8, OTUB2, ABCD1, DNMBP, SULF2, DUSP6, PHF12, EIF3J, ADAM8, NR2F6, TIMP1, SLC37A2, CUL4B, ITPA, MRPS26, ARHGAP27P1, MUC6, WFDC3, CTSC, YARS2, NPM3, TFF3, ADGRE2,
FAM9B, HS6ST3, GABRA2, LTA4H, CLEC2B, LINC00313, PLIN4, SEMA3G, MYC, PNPT1, TCF7L2, LCLAT1, GLRX3, NTS, OTULINL, ARHGEF2, PPARG, CDC42BPA, LAIR2, PDE12, SLC35E4, SLC16A3, ZCCHC24, JAG1, DCP1A,
ZNF512B, FABP4, CPVL, BTF3P11, GFPT2, APCDD1L, CAMKV, NCKIPSD, NR5A2, LYAR, B3GALT5-AS1, LRPPRC, TAF1L, TRNT1, KLF4, CDC42EP4, TRMT61B, MAP4K3, SLC45A3, HES7, CST2, ARAF, GEMIN5, MORC4, BCAR3,
NGEF, RAB11B, TRIM7, KLHL3, GNG4, PTPRA, KLHL42, FMO5, FAM120A, SLC12A6, LHX1, TGM2, BHLHE41, TFAP2E, TRAV13-2, CNIH3, PC, GLRX5, CD55, TRMT6, PAPPA, SCNN1B, PREX1, C1GALT1C1, PTPN23,
SLK, PDLIM5, PTPRE, LINC00299, C20orf96, CSTF1, NAA20, BTF3, IL17RC, CCDC152, SBF1, PRSS3, MAVS

Low expression (291):
CCL8, SPON1, ADH7, KRTAP2-2, INSL5, BICRAL, DACH2, RNF180, C3orf22, LEP, STK32B, SLITRK2, SLC35G3, CPS1-IT1, MAGEB2, DYNLRB2, CYP2C8, UNC45B, FADS2, LOC728084, NPY5R, EDNRB, OR4N4, LRFN5, GCM2,
FGL2, PRSS37, FYB2, SKIDA1, ELAC1, DRC3, MRGPRX1, KRTAP7-1, PEX2, SNN, REG1B, DYNLT5, NKX6-1, BEST3, SLCO1B1, PODNL1, BTBD6, ZNF674, OLFML2B, MYL7, FAM76A, ARHGEF37, LOC100506731, PBLD, SVOPL,
TRAV20, ZNF778, LOC100507562, LINC00290, ALK, TM2D3, OPCML, CUBN, KCNE1, AP4M1, HTRA4, TTC23L, KRT6C, ITM2B, KLC3, ZFP42, WFDC6, CLXN, LOC644135, RGS18, CFI, LINC02909, IL10, LINC00339, MATN1,
DEFB121, VPS41, DDI1, PIWIL2, AQP4, DNAI1, KRABD2, FGF19, TMEM132D, MTTP, LOC100507156, SPHKAP, MYLK3, C10orf55, CDH22, EGFEM1P, OR7D2, CCDC197, ASB14, ENDOU, TFEC, NARS1, TLX2, CFAP70, HGSNAT,
LOC100506713, SYT8, GPR45, MCMDC2, ACOT12, OARD1, GAP43, LOC100130992, ABCG4, MAGEA8, TAS2R14, PPP1R3F, PIK3C2G, CCM2, LOC253044, TMEM116, ADGRF1, C6orf89, CCM2L, FSHB, ZFPM2, FIMP1, LOC100287576, C11orf65, GREM1,
IFNB1, ADRA2A, VENTXP1, LOC284837, CFAP210, ZCWPW2, C1QTNF7, VPS4B, DDX25, LINC00588, CYREN, SEC14L3, AHSG, EZHIP, GJB1, CCDC83, CFAP73, DNAH9, CCIN, VIPR2, AFG1L, TAFA4, ZSCAN25, GABRA4, RSPO4,
KCNA1, FMR1NB, CLDN15, TRAF3IP3, LRRTM2, HDC, CKM, KREMEN1, ADGRE3, ZC3H7A, MSC, GCSAM, DMP1, IL9, ARG1, MIR497HG, ARMC12, VPS50, WNT8A, GP1BA, LOC440117, ALX1, GABARAPL3, DLGAP3, IFNA8,
SCUBE2, IL17A, MFAP5, ESAM, TRIM26, ITPRID1, KCND3, COL28A1, HDAC9, MALRD1, FAM120B, TMEM74, HGC6.3, RELCH, PLCD4, LOC100506124, CASP2, LRRC3, SMAD4, XKR4, SPATA31F2P, CABP5, TMEM190, ZNF417, NRXN2,
RAB9BP1, TENT5C, CYP4F22, DYNLT2B, MBD1, DNAL4, PPP1R1A, PCDHA6, OR2W1, SPATA18, ZNF471, NSAP11, SULT2B1, CCDC89, C7orf25, MAGEL2, LOC100505784, OR5AK4P, ANKRD30A, RABGEF1, SAP130, HCG18, PADI1, ANKS1B, NGF,
TSGA10, C8orf48, TSPYL5, DTNBP1, EGOT, ST8SIA5, TCF15, LOC100131655, SPATA9, TCEAL7, GPR18, NCR1, PCDHB16, PROZ, CELF6, ID3, LAX1, MAPK10, ZNF2, C6orf58, STX19, CCR6, EPCIP-AS1, OTOGL, LMOD2,
DCAF12L2, SFTPD, SLC22A24, BBS4, IL5RA, GPR20, MPPE1, ALX3, CHRNA3, RBM26-AS1, CNIH2, ZNF423, HGF, HSPB7, TBC1D7, SNTG1, ZSWIM2, TYRO3P, SYT7, KRTAP2-1, SCN11A, SPATA31F1, CLEC4E, GJA4, LIMK2,
WNK3, LTC4S, GRIA4, FXYD1, LOC400692, ARX, LINC00309, ENPP7, LINC00293, MYOCD, GRHL2, HNRNPA2B1, TCL1B, TYMSOS, JSRP1, CFAP47
